# Ganglioside GT2 (d18:0/24:1(15Z))

Organism: Homo sapiens
Source: Harmonizome dataset HMDB Metabolites of Enzymes
Set type: metabolite
Association: protein-metabolite associations by manual literature curation
Measurement: association by literature curation

Genes (39):
- GBGT1 (globoside alpha-1,3-N-acetylgalactosaminyltransferase 1 (FORS blood group))
- CPTP (ceramide-1-phosphate transfer protein)
- B3GNT5 (UDP-GlcNAc:betaGal beta-1,3-N-acetylglucosaminyltransferase 5)
- PLEKHA8P1 (pleckstrin homology domain containing A8 pseudogene 1)
- GM2A (ganglioside GM2 activator)
- PIGM (phosphatidylinositol glycan anchor biosynthesis class M)
- CD1E (CD1e molecule)
- PIGG (phosphatidylinositol glycan anchor biosynthesis class G (EMM blood group))
- GLTP (glycolipid transfer protein)
- PIGL (phosphatidylinositol glycan anchor biosynthesis class L)
- PIGN (phosphatidylinositol glycan anchor biosynthesis class N)
- PIGU (phosphatidylinositol glycan anchor biosynthesis class U)
- PLEKHA8 (pleckstrin homology domain containing A8)
- PIGX (phosphatidylinositol glycan anchor biosynthesis class X)
- LBP (lipopolysaccharide binding protein)
- PIGQ (phosphatidylinositol glycan anchor biosynthesis class Q)
- PIGV (phosphatidylinositol glycan anchor biosynthesis class V)
- CD1D (CD1d molecule)
- PIGF (phosphatidylinositol glycan anchor biosynthesis class F)
- PIGW (phosphatidylinositol glycan anchor biosynthesis class W)
- PIGK (phosphatidylinositol glycan anchor biosynthesis class K)
- PIGS (phosphatidylinositol glycan anchor biosynthesis class S)
- NPC2 (NPC intracellular cholesterol transporter 2)
- CD1C (CD1c molecule)
- B3GALT5 (beta-1,3-galactosyltransferase 5)
- GBA2 (glucosylceramidase beta 2)
- GLTPD2 (glycolipid transfer protein domain containing 2)
- PIGH (phosphatidylinositol glycan anchor biosynthesis class H)
- PIGO (phosphatidylinositol glycan anchor biosynthesis class O)
- PIGY (phosphatidylinositol glycan anchor biosynthesis class Y)
- PIGA (phosphatidylinositol glycan anchor biosynthesis class A)
- CD1B (CD1b molecule)
- GPAA1 (glycosylphosphatidylinositol anchor attachment 1)
- PIGC (phosphatidylinositol glycan anchor biosynthesis class C)
- PIGZ (phosphatidylinositol glycan anchor biosynthesis class Z (Gwada blood group))
- PIGB (phosphatidylinositol glycan anchor biosynthesis class B)
- CD1A (CD1a molecule)
- PIGT (phosphatidylinositol glycan anchor biosynthesis class T)
- PIGP (phosphatidylinositol glycan anchor biosynthesis class P)

Link: http://www.hmdb.ca/metabolites/HMDB12033
